Organism: Homo sapiens
Source: GTRD 20.06
Method: at least one ChIP-seq meta-cluster of the factor in the promoter, -1000 to +100 bp from the transcription start site

Bound genes (88):
ENSG00000200649, RNA5SP202, RNA5SP387, RNA5SP152, RNA5SP255, RNA5SP392, RNA5SP362, RNA5SP308, MT-TF, PLEKHG2, RNA5SP490, GYS1, ENSG00000249593, REEP2, RNA5SP443, RNA5SP85, RNA5SP280, RNA5SP482, RNA5SP299, RNA5SP494, RNA5SP19, RNA5SP505, ENSG00000199415, RNA5SP41, RNA5SP124,
RNA5SP106, MTND5P11, RNA5SP134, RNA5SP215, RNA5SP452, RNA5SP206, LTBP4, RNA5SP46, DHX58, RNA5SP75, RNA5SP151, RNA5SP495, RASGRP3, RNA5SP252, RNA5SP448, ELOA3D, ENSG00000188280, RNA5SP198, MT-RNR1, RNA5SP471, PEX3, RNA5SP368, RNA5SP84, RNA5SP195, RNA5SP166,
SYNE1, RNA5SP22, RNA5SP463, AL157387.1, RNA5SP131, RNA5SP183, RNA5SP218, RNA5SP250, ENSG00000280494, RNA5SP259, RNA5SP393, MTCO3P12, RNA5SP319, RNA5SP481, ENSG00000201931, RNA5SP306, RNA5SP332, RNA5SP37, RNA5SP223, RNA5SP71, RNA5SP221, RNA5SP53, RNA5SP506, RNA5SP176, ACADS,
RNA5SP431, RNA5SP318, RNA5SP95, RNA5SP304, RNA5SP55, NDUFS7, MAST1, RNA5SP515, RNA5SP194, EMC1, ENSG00000263963, ENSG00000230021, RNA5SP180

Factor: GTF3A (general transcription factor IIIA)
